Organism: Acinetobacter baumannii AB5075
Source: iModulonDB, dataset precise139
Method: independent component analysis of an RNA expression compendium
Expression variance explained: 0.40%

Member genes:
- ABUW_0356: hypothetical protein
- ABUW_0603: hypothetical protein [Function unknown]
- ABUW_0607: hypothetical protein
- ABUW_1104: oxidoreductase [Energy production and conversion]
- ABUW_1563: hypothetical protein
- ABUW_1564: hypothetical protein
- ABUW_3362: efflux transporter, RND family, MFP subunit [Cell wall/membrane/envelope biogenesis]
- ABUW_3588: lipoprotein, putative
- ABUW_3797: hypothetical protein
- ABUW_3839: hypothetical protein
- ABUW_3851: hypothetical protein [Function unknown]
- ABUW_3874: lipoprotein, putative

iModulon: Lipoprotein iModulon
Function: Increased activity in colistin and LL-37 treatment
Category: Virulence
